# Immature cholangiocytes, Liver

Organism: Mus musculus
Source: singleCellBase
Tissue: Liver

Markers, PMID 33208554 (2):
Hnf1b Sox9

Papers: Single-cell omics analysis reveals functional diversification of hepatocytes during liver regeneration
